# COG6

Organism: Homo sapiens
Source: Enrichr library BioPlex 2017
Set type: proteins that physically interact with the named protein or belong to its complex
Resource: http://bioplex.hms.harvard.edu/

Genes (58):
- ABI1 (abl interactor 1)
- AMOTL1 (angiomotin like 1)
- ATP6V1D (ATPase H+ transporting V1 subunit D)
- ATP7A (ATPase copper transporting alpha)
- BBLN (bublin coiled coil protein)
- BICD2 (BICD cargo adaptor 2)
- BLOC1S2 (biogenesis of lysosomal organelles complex 1 subunit 2)
- CCDC22 (CCC complex scaffolding subunit CCDC22)
- CCHCR1 (coiled-coil alpha-helical rod protein 1)
- CENPF (centromere protein F)
- COG1 (component of oligomeric golgi complex 1)
- COG2 (component of oligomeric golgi complex 2)
- COG3 (component of oligomeric golgi complex 3)
- COG4 (component of oligomeric golgi complex 4)
- COG5 (component of oligomeric golgi complex 5)
- COG7 (component of oligomeric golgi complex 7)
- COG8 (component of oligomeric golgi complex 8)
- COMMD8 (COMM domain containing 8)
- DTNA (dystrobrevin alpha)
- DTNB (dystrobrevin beta)
- DTNBP1 (dystrobrevin binding protein 1)
- EXOC1 (exocyst complex component 1)
- EXOC5 (exocyst complex component 5)
- EXOC7 (exocyst complex component 7)
- FCGRT (Fc gamma receptor and transporter)
- HAUS1 (HAUS augmin like complex subunit 1)
- IFT57 (intraflagellar transport 57)
- KIF5A (kinesin family member 5A)
- KIF5B (kinesin family member 5B)
- KIF5C (kinesin family member 5C)
- KLC1 (kinesin light chain 1)
- KLC2 (kinesin light chain 2)
- KLC4 (kinesin light chain 4)
- NAV1 (neuron navigator 1)
- NCKAP1 (NCK associated protein 1)
- NPY2R (neuropeptide Y receptor Y2)
- NUP88 (nucleoporin 88)
- PARP16 (poly(ADP-ribose) polymerase family member 16)
- PKD2 (polycystin 2, transient receptor potential cation channel)
- PKN1 (protein kinase N1)
- POC1A (POC1 centriolar protein A)
- POC1B (POC1 centriolar protein B)
- RNF20 (ring finger protein 20)
- RNF40 (ring finger protein 40)
- SASS6 (SAS-6 centriolar assembly protein)
- SCN2B (sodium voltage-gated channel beta subunit 2)
- SNAPIN (SNAP associated protein)
- SNTB2 (syntrophin beta 2)
- SPAG5 (sperm associated antigen 5)
- STX12 (syntaxin 12)
- STX6 (syntaxin 6)
- SYCE3 (synaptonemal complex central element protein 3)
- TBC1D2B (TBC1 domain family member 2B)
- TRAF6 (TNF receptor associated factor 6)
- TRAPPC13 (trafficking protein particle complex subunit 13)
- VSIG1 (V-set and immunoglobulin domain containing 1)
- VSIG2 (V-set and immunoglobulin domain containing 2)
- WASHC3 (WASH complex subunit 3)
